Organism: Homo sapiens
Source: DisGeNET, all sources
Class: Laboratory Procedure

Score 0.1 to 0.3 (265):
ABO, ACTN1, PARP1, AP2B1, ALDH2, APOC3, APOE, APOH, RND3, ARVCF, ATF3, ATP4A, BAD, BAK1, BCL2, BCL2L1, ZFP36L2, CAPZA1, CAPZA2, RUNX1, CBL, CD36, CDKN2A, CHRNE, CLN3,
COL1A1, CPS1, CYP3A5, EGF, ERG, ETS1, MECOM, EWSR1, FABP6, FEN1, FLI1, GALNT2, GCKR, GNA12, GP1BA, GP1BB, GSTA1, BRF1, GYPA, HBB, HFE, HGFAC, HIC1, HLA-A, HLA-B,
HLA-DOA, DNAJC4, IGF1R, KLHL27, IRF1, ITGA2B, ITPK1, JAK2, TNPO1, FADS1, LY75, MAP1A, MEF2C, MEF2D, MN1, MXI1, MYO9B, NINJ2, NRF1, PAK2, SERPINA1, PLEC, PLOD1, PSMD13, PTPN11,
PTPRH, PXN, RAD51B, RBMS2, REST, RGS12, RHCE, ATXN2, ST3GAL4, SIPA1, DENND2B, TFR2, THPO, TNFRSF1A, TP53BP1, TPM1, TPM3, TPM4, TRPS1, TYK2, ZBTB16, USP7, BRD3, PICALM, BRAP,
GFI1B, SLC25A11, DDO, HSD17B6, PDE5A, KALRN, SH2D2A, NREP, FADS2, RAB11FIP3, KIAA0232, TBC1D5, PIEZO1, TECPR2, TMCC2, MFN2, ARHGAP25, SH2B3, AP1M2, ABCC5, ARPC2, RCL1, LHFPL2, MPHOSPH9, ABCC4,
TESK2, IFITM2, IGF2BP2, SPINT2, TNFSF13B, HBS1L, IQGAP2, HCP5, PDIA5, RBPMS, SLC35D2, INSL6, BAZ2A, AKAP10, PACSIN2, COPZ1, ANKRD26, RPH3A, RCOR1, GSE1, PLCB1, SMG6, CUX2, ZFPM2, TNFRSF13B,
TRIM58, DNM3, LDLRAP1, TINF2, MRPL42, PDZRN4, EHD4, EHD3, ARHGEF3, ASAP1, SNHG32, PRELID3B, NDUFA13, MLXIPL, BET1L, ETV7, ZC3HC1, HDAC7, MOV10L1, RHOF, BLTP3A, CARMIL1, TBC1D22B, BTBD2, LUC7L,
FAR2, ZNF839, APOBR, PDGFC, GPR137, OTOR, PRTFDC1, CASS4, ATP13A1, RNPEPL1, SLC44A2, TBC1D14, TAOK1, ZSWIM6, MARK4, THADA, MARCHF7, GRTP1, NAA25, TRABD, PNPLA3, ACAD10, NDFIP1, TUBB1, TSC22D4,
DOCK8, INHBE, FAM234A, USP30, BUD13, PAQR8, TRIM5, MYLK2, STON2, TMEM116, EXOC3L2, CABLES1, EXOC3L4, CIMAP1A, EFHC1, NLRP3, TMEM120B, CFAP251, PHETA1, CAPN12, GCSAML, RNF145, TTLL11, C11orf65, ACTN1-DT,
ZFPM1, PSORS1C1, VSTM4, ZCCHC24, REEP3, JMJD1C, CCDC162P, KCTD20, RASSF3, HNF1A-AS1, LINC01091, FRYL, SLFN14, PEAR1, MAST4, TBPL2, BLOC1S3, LINC02694, CASC15, CARINH, GGNBP1, MIR4435-2HG, MIR3936HG, MIR9-2HG, GSTA11P,
PDYN-AS1, FHIP1A, MIR181A1HG, STARD4-AS1, SENCR, LY75-CD302, LINC01476, LINC01478, MEF2C-AS1, ZFPM2-AS1, LINC01221, SNHG30, BCL2L1-AS1, LINC02068, RNU6-950P

Disease: Platelet Count measurement
UMLS: C0032181
